Gene set: Myofibril Assembly (GO:0030239)
Species: Homo sapiens
Database: Enrichr library GO Biological Process 2026
Set type: genes annotated to a Gene Ontology biological process
Resource: http://www.geneontology.org/

Genes (54):
- ADPRHL1 (ADP-ribosylhydrolase like 1)
- TMOD1 (tropomodulin 1)
- FHOD3 (formin homology 2 domain containing 3)
- MYBPC3 (myosin binding protein C3)
- CSRP3 (cysteine and glycine rich protein 3)
- TPM1 (tropomyosin 1)
- KRT8 (keratin 8)
- LMOD1 (leiomodin 1)
- MYOM1 (myomesin 1)
- OBSCN (obscurin, cytoskeletal calmodulin and titin-interacting RhoGEF)
- LMOD2 (leiomodin 2)
- NEURL2 (neuralized E3 ubiquitin protein ligase 2)
- BMP10 (bone morphogenetic protein 10)
- OBSL1 (obscurin like cytoskeletal adaptor 1)
- CSRP2 (cysteine and glycine rich protein 2)
- ANKRD1 (ankyrin repeat domain 1)
- CAPN3 (calpain 3)
- MYL2 (myosin light chain 2)
- TNNT1 (troponin T1, slow skeletal type)
- FLII (FLII actin remodeling protein)
- PGM5 (phosphoglucomutase 5)
- MYBPH (myosin binding protein H)
- PDGFRA (platelet derived growth factor receptor alpha)
- MYH6 (myosin heavy chain 6)
- SYNPO2L (synaptopodin 2 like)
- TMOD2 (tropomodulin 2)
- WDR1 (WD repeat domain 1)
- CASQ1 (calsequestrin 1)
- SIX4 (SIX homeobox 4)
- TNNT3 (troponin T3, fast skeletal type)
- TTN (titin)
- MYBPC1 (myosin binding protein C1)
- MYH3 (myosin heavy chain 3)
- TMOD3 (tropomodulin 3)
- KRT19 (keratin 19)
- MYLK3 (myosin light chain kinase 3)
- ACTC1 (actin alpha cardiac muscle 1)
- TCAP (titin-cap)
- MYOZ1 (myozenin 1)
- PDGFRB (platelet derived growth factor receptor beta)
- TNNT2 (troponin T2, cardiac type)
- CFLAR (CASP8 and FADD like apoptosis regulator)
- MYL9 (myosin light chain 9)
- FLNC (filamin C)
- MYOM3 (myomesin 3)
- CSRP1 (cysteine and glycine rich protein 1)
- KLHL41 (kelch like family member 41)
- MYBPC2 (myosin binding protein C2)
- LMOD3 (leiomodin 3)
- ACTN2 (actinin alpha 2)
- MYOZ2 (myozenin 2)
- MYOM2 (myomesin 2)
- TMOD4 (tropomodulin 4)
- MYPN (myopalladin)
